Organism: Gallus gallus
Source: Gene Ontology annotations
Aspect: biological process
Evidence codes: IBA biological aspect of ancestor; IEA electronic annotation

Genes annotated directly (1):
- CHST4 (carbohydrate sulfotransferase 4): involved in, IBA; IEA

Genes annotated directly: involved in, IEA (8):
- IL33R (interleukin 33 receptor)
- THBS1 (thrombospondin 1)
- CD200 (CD200 molecule)
- TNIP2 (TNFAIP3 interacting protein 2)
- CEBPA (CCAAT/enhancer binding protein alpha)
- PLA2G4A (phospholipase A2 group IVA)
- TLR4 (toll like receptor 4)
- HSPD1 (heat shock protein family D (Hsp60) member 1)

Further genes annotated to more specific terms (3):
TTBK1 STAP1 TREM2

GO term: positive regulation of macrophage activation
Any process that stimulates, induces or increases the rate of macrophage activation.
Identifier: GO:0043032
Synonyms: positive regulation of macrophage polarization; up regulation of macrophage activation; up-regulation of macrophage activation; upregulation of macrophage activation
Parent terms: is a positive regulation of leukocyte activation; is a regulation of macrophage activation
Regulates: positively regulates macrophage activation
Child terms with annotated genes: positive regulation of microglial cell activation (3)
